Transcription factor: ZNF625 (zinc finger protein 625)
Organism: Homo sapiens
Source: ChEA3 tissue library, muscle
Content: genes co-expressed with the factor in samples of this tissue

Co-expressed genes (300):
CTC-359D24.3, ATAD2, ZNF625-ZNF20, KIF18A, ZNF286A, PHF14, TRIT1, CDCA2, KIF20B, CPSF3, ZNF887P, RO60, BBX, ACTR8, CSTF1, R3HCC1L, XRN2, ZNF184, TOPORS, SET, TRIM59, POC5, XRCC5, SMC2, SGO2,
PAFAH1B2, TGS1, KIAA1586, LDAH, ATF2, TPR, ASCC3, MIS18BP1, GDI2, BUB1B, TAF2, CENPE, ZNF28, KIF20A, SRBD1, CTD-3138B18.4, REST, SLC39A10, FUBP1, ZSCAN12, ASPM, CENPF, CLSPN, NECAP1, GTF2E2,
ZNF709, CEP295, TENT4B, DBF4, NOL8, ZUP1, AQR, PSD3, GATC, HJURP, KPNB1, SS18, THG1L, DDX50, GPATCH2, SMC3, WDR75, CT45A10, SNRNP40, DDX52, ZNF627, ZNF8-ERVK3-1, CEP290, ZNF121, ODF2,
DDX10, RPE, POLQ, PRPSAP2, CAPRIN1, ZNF613, CDK6, MTBP, ZNF816, DCAF13, ZNF468, TMEM209, RDH11, PARPBP, DUSP12, KIF2A, CAND1, MAK16, LIN7C, KIF14, DLGAP5, POLR3C, SENP5, BTBD10, RAD18,
CCDC138, CDC123, ZNF260, PHTF1, SMARCA5, ZMYM1, ZNF222, ATF6, CWC22, TAF1B, CCNT1, RBBP9, KLHL11, NDC80, SENP1, GNL2, ZNF730, PPIL4, GNAI3, RLIM, STIL, ZNF226, GPATCH11, CPAP, UTP6,
ACTL6A, IGF2BP3, LEO1, KNL1, KNSTRN, SCRN1, CAPZA1, ZNF35, RACGAP1, CENPL, AP3B1, TMTC3, NFXL1, ARHGAP11A, FIP1L1, DCLRE1C, HELLS, ZNF329, POMK, ZNF544, ADNP2, SBNO1, RAP1GDS1, ZNF610, UTP23,
GLMN, ZC3HAV1, RLF, SYT1, CEP152, PDCL, TMEM183A, CSAG4, ITCH, BBS12, AC243687.1, ZNF155, NPM1P39, PTTG1, RARS1, NUDT5, INTS13, NIFK, CEP162, PRPF40A, MYC, VRK1, COPB2, ANLN, DHX15,
VPS35, WRN, CENPA, YEATS2, TEX10, GTF2H1, RP11-598P20.3, ZNF12, ECT2, MIER1, SKA2, NUDCD1, GAS2L3, WDHD1, ZNF649, ODR4, RBM27, DNAJB14, FANCB, DDX55, CTDSPL2, ZNF845, PDCD10, TDP1, VPS4B,
TPX2, CCT5, NF1P8, GTF2B, EIF2S1, ARMCX5, DDX20, HPS5, TMEM41B, TMCO1, TTK, GSR, ETAA1, PDE10A, TMSB10, SMARCAD1, KIF15, SAR1A, RPL5P5, SLC39A9, SPC24, NCAPD2P1, CCNT2, KIAA0753, ZNF134,
RP11-340I6.6, H3C11, DNA2, MASTL, G2E3, SCLT1, RAB2B, RAP2B, ZNF614, SOAT1, RPGRIP1L, CCNC, EZH2, MOB1A, SNX6, RIMOC1, KDM5A, SUDS3, ZNF221, SSB, ZC3H15, NOP56P3, CCDC88A, C8orf88, ZNF227,
STARD3NL, CIP2A, TOM1L1, UGCG, MATR3, ERI1, ZDHHC13, BRCA2, BUB1, H2BC12, KIF2C, WDR3, RAD21, PRELID2, CEP120, UBA6, LRRCC1, BCL10, NCAPG, RFC1, NUP107, CCDC77, BRIX1, C5orf34, HSPD1,
TIPARP, RPL5P3, MAGOHB, BZW1P2, SUV39H2, EIF3M, H2AC1, MAP9, SLF1, CASP6, ORC5, POGLUT1, SOCS4, RAD54B, PLAG1, ZNF484, SSR3, SMC6, BAZ1B, AKAP10, POTEF, SPICE1, PPP1R12A, SAMD15, CSNK1G3
